# Projection neuron, Cortex

Organism: Mus musculus
Source: CellMarker 2.0
Tissue: Cortex
Condition: normal

Marker genes (2):
- Sox5 (SRY (sex determining region Y)-box 5): experiment (PMID 35132236)
- Tubb3 (tubulin, beta 3 class III): experiment (PMID 35132236)

Cell Ontology: CL:0000598
Papers: Multimodal profiling of the transcriptional regulatory landscape of the developing mouse cortex identifies Neurog2 as a key epigenome remodeler. Nature neuroscience 2022 (PMID 35132236)
